dimethylarsinous acid
Homo sapiens, Harmonizome dataset CTD Gene-Chemical Interactions

A methylarsinous acid that has formula C2H7AsO. (Chemical Entities of Biological Interest Ontology, CHEBI_23808)

Link: http://ctdbase.org/detail.go?type=chem&acc=C472511
Set type: chemical
Association: gene-chemical associations by manual literature curation
Measurement: association by literature curation

Genes (13):
AS3MT, AURKB, CAT, CXCL8, CYP3A4, EIF2AK3, HEMK2, IL6, PARP1, PTPN1, PTPRC, SOD1, TNF
